Gene set: Low Grade Myofibroblastic Sarcoma
Species: Homo sapiens
Database: Harmonizome dataset DisGeNET Gene-Disease Associations
Link: https://www.disgenet.org/browser/0/1/0/C1708751
Set type: disease
Association: gene-disease associations curated from genetic association studies
Measurement: genetic association by data aggregation from genome-wide association and other genetic association studies

Genes (7):
ALK, DES, FN1, SMN1, SMN2, TP53, USP6
